Organism: Rattus norvegicus
Source: miEAA, miRWalk Diseases mature

microRNAs (2):
rno-miR-27a-5p, rno-miR-126b

microRNA set: Drug Toxicity
